Transcription factor: ZML1 (AT3G21175)
Species: Arabidopsis thaliana
Database: AGRIS AtRegNet

Confirmed direct targets, PMID 25533953 (2):
DET3, VND7
